Organism: Mus musculus
Source: Alliance of Genome Resources curated wild-type expression
Aspect: anatomical structure

Genes expressed here (35):
- Adgre1 (adhesion G protein-coupled receptor E1): (TS28, immunohistochemistry) PMID:23762286; (TS19, immunohistochemistry) PMID:9560474
- Aff1 (AF4/FMR2 family, member 1): (TS28, RNA in situ) PMID:9365243
- Angpt2 (angiopoietin 2): (TS24, immunohistochemistry) PMID:18836739
- Bcar1 (breast cancer anti-estrogen resistance 1): (TS19, immunohistochemistry) PMID:20623582; (TS20, immunohistochemistry) PMID:20623582
- Cd34 (CD34 antigen): (TS20, immunohistochemistry) PMID:9766450
- Clec4f (C-type lectin domain family 4, member f): (TS28, immunohistochemistry) PMID:23762286
- Cxcl12 (C-X-C motif chemokine ligand 12): (TS28, immunohistochemistry) PMID:19462459
- Des (desmin): (TS21, immunohistochemistry) PMID:18028902; (TS20, immunohistochemistry) PMID:18028902
- Foxf1 (forkhead box F1): (TS28, knock-in reporter) PMID:11809759
- Gata4 (GATA binding protein 4): (TS21, immunohistochemistry) PMID:18028902
- Hmgb1 (high mobility group box 1): (TS24, immunohistochemistry) PMID:19679874
- Hspg2 (perlecan (heparan sulfate proteoglycan 2)): (TS20, immunohistochemistry) PMID:9337134; (TS25, immunohistochemistry) PMID:9337134
- Igdcc4 (immunoglobulin superfamily, DCC subclass, member 4): (TS27, immunohistochemistry) PMID:22497843; (TS28, immunohistochemistry) PMID:22497843
- Itga9 (integrin alpha 9): (TS24, immunohistochemistry) PMID:22654117
- Kit (Kit proto-oncogene receptor tyrosine kinase): (TS20, RNA in situ) PMID:1699718
- Lgals9 (lectin, galactose binding, soluble 9): (TS28, immunohistochemistry) PMID:9153289
- Limk2 (LIM domain kinase 2): (TS28, immunohistochemistry) PMID:16399995
- Lipa (lipase A, lysosomal acid type): (TS28, RNA in situ) PMID:8725147
- Lrp10 (low-density lipoprotein receptor-related protein 10): (TS28, RNA in situ) PMID:11123907
- Ly76 (lymphocyte antigen 76): (TS23, immunohistochemistry) PMID:10490101
- Lyve1 (lymphatic vessel endothelial hyaluronan receptor 1): (TS19, immunohistochemistry) PMID:18816838
- Lyz2 (lysozyme 2): (TS19, RNA in situ) PMID:10381505
- Mrc1 (mannose receptor, C type 1): (TS28, immunohistochemistry) PMID:9560474; (TS19, immunohistochemistry) PMID:9560474; 2 more
- Nid1 (nidogen 1): (TS28, immunohistochemistry) PMID:12243745
- Nid2 (nidogen 2): (TS28, immunohistochemistry) PMID:12243745
- Nrn1 (neuritin 1): (TS28, immunohistochemistry) PMID:16081067
- Pbx1 (pre B cell leukemia homeobox 1): (TS22, immunohistochemistry) PMID:11468159
- Plod3 (procollagen-lysine, 2-oxoglutarate 5-dioxygenase 3): (TS28, immunohistochemistry) PMID:16996725
- Prkcz (protein kinase C, zeta): (TS20, RNA in situ) PMID:16931174
- Rbp1 (retinol binding protein 1, cellular): (TS27, immunohistochemistry) PMID:10487743
- Sco1 (SCO1 cytochrome c oxidase assembly protein): (TS28, immunohistochemistry) PMID:20864674
- Srf (serum response factor): (TS24, immunohistochemistry) PMID:19205030; (TS21, immunohistochemistry) PMID:19205030; 1 more
- Stab2 (stabilin 2): (TS19, immunohistochemistry) PMID:20623582
- Svep1 (sushi, von Willebrand factor type A, EGF and pentraxin domain containing 1): (TS24, immunohistochemistry) PMID:22654117
- Tcf19 (transcription factor 19): (TS28, RNA in situ) PMID:23860123

Structure: liver sinusoid
Identifier: EMAPA:17365
Parent terms: part of liver parenchyma; part of liver lobule
